Organism: Mus musculus
Source: Alliance of Genome Resources disease annotations
Evidence codes: IEA electronic annotation

Associated genes (1):
- Taf4b (TATA-box binding protein associated factor 4b): implicated via orthology, IEA based on TAF4B (Hsa)

Disease: spermatogenic failure 13
A spermatogenic failure that is characterized by autosomal recessive inheritance of azoospermia or oligozoospermia that has material basis in mutation in the TAF4B gene on chromosome 18q11.
Identifier: DOID:0070182
Synonyms: SPGF13; TAF4B-RELATED CONDITION
Parent terms: is a autosomal recessive disease; is a spermatogenic failure
